ZNF319
Homo sapiens, miEAA, miRTarBase mature

microRNAs (17):
hsa-miR-130a-5p, hsa-miR-153-5p, hsa-miR-190a-3p, hsa-miR-2278, hsa-miR-23a-3p, hsa-miR-23b-3p, hsa-miR-23c, hsa-miR-3662, hsa-miR-410-3p, hsa-miR-4668-3p, hsa-miR-4698, hsa-miR-548c-3p, hsa-miR-580-5p, hsa-miR-6083, hsa-miR-6510-5p, hsa-miR-6823-5p, hsa-miR-8063
